microRNA set: GO0005975 carbohydrate metabolic process
Species: Mus musculus
Database: miEAA, miRWalk GO mature

microRNAs (31):
- mmu-miR-758-3p
- mmu-miR-15a-5p
- mmu-miR-709
- mmu-miR-340-5p
- mmu-miR-125b-5p
- mmu-miR-124-3p
- mmu-miR-743a-3p
- mmu-miR-297a-5p
- mmu-miR-425-5p
- mmu-miR-101a-3p
- mmu-miR-19b-3p
- mmu-miR-103-3p
- mmu-miR-301b-3p
- mmu-miR-181b-5p
- mmu-miR-23b-3p
- mmu-miR-324-3p
- mmu-miR-181a-5p
- mmu-miR-541-5p
- mmu-miR-24-3p
- mmu-miR-206-3p
- mmu-miR-362-5p
- mmu-miR-706
- mmu-miR-122-5p
- mmu-miR-26a-5p
- mmu-miR-30e-5p
- mmu-miR-7b-5p
- mmu-let-7b-5p
- mmu-miR-223-3p
- mmu-miR-136-5p
- mmu-miR-149-5p
- mmu-miR-9-5p
